Organism: Homo sapiens
Source: Harmonizome dataset GO Biological Process Annotations
Set type: biological process
Association: gene-biological process associations from curated gene annotations
Measurement: association by literature curation

Genes (15):
BSCL2, CIDEC, FAF2, FITM1, FITM2, PLIN5, PNPLA2, PPIA, PPID, PTGFRN, RAB18, RAB30, RAB3GAP1, SPART, TBC1D20

Gene set: lipid particle organization
A process that is carried out at the cellular level which results in the assembly, arrangement of constituent parts, or disassembly of a lipid particle. (Gene Ontology, GO_0034389)
Link: http://amigo.geneontology.org/amigo/term/GO:0034389
